Organism: Homo sapiens
Source: GenCC gene-disease validity submissions

Genes (1):
- KIRREL3 (kirre like nephrin family adhesion molecule 3): limited (unknown, Labcorp Genetics (formerly Invitae)) PMID:147791 PMID:19012874; limited (autosomal dominant, G2P) PMID:19012874

Disease: intellectual developmental disorder, autosomal dominant 4
Identifier: MONDO:0012947
